Organism: Gallus gallus
Source: miRDB v6.0
Method: targets predicted by MirTarget, scored from 50 to 100; a score above 80 is most likely real

Predicted targets, score 80 to 90 (1):
LPIN1

Transcript models since retired from RefSeq, score 80 or more (2):
XM_015276092, XM_015276090

microRNA: gga-miR-1621-3p
